Regulator (lncRNA or gene): LBX2-AS1 (LBX2 antisense RNA 1)
Species: Homo sapiens
Database: LncTarD

Positively regulated targets (5):
- HES1 (hes family bHLH transcription factor 1): Non-small cell lung cancer, cell proliferation(+);cell migration(+);cell invasion(+);cell metastasis(+);Notch signaling pathway(+); PMID 31539129
- CDKN1A (cyclin dependent kinase inhibitor 1A): Non-small cell lung cancer, cell proliferation(+);cell migration(+);cell invasion(+);cell metastasis(+);Notch signaling pathway(+); PMID 31539129
- LBX2 (ladybird homeobox 2): Abdominal aortic aneurysm, ceRNA(miR-4685-5p), cancer progression(+);cell proliferation(-); PMID 32559617
- NOTCH1 (notch receptor 1): Non-small cell lung cancer, cell proliferation(+);cell migration(+);cell invasion(+);cell metastasis(+);Notch signaling pathway(+); PMID 31539129
- IRS1 (insulin receptor substrate 1): Hepatocellular carcinoma, ceRNA(miR-384), cell proliferation(+);cell migration(+);cell invasion(+);apoptosis process(-); PMID 32143907
